Organism: Pseudomonas aeruginosa PAO1
Source: Gene Ontology annotations
Aspect: biological process
Evidence codes: IMP mutant phenotype

Genes annotated directly (1):
- mexA (multidrug resistance protein MexA): involved in, IMP PMID:15226509

Further genes annotated to more specific terms (1):
PA0743

GO term: protein homooligomerization
The process of creating protein oligomers, compounds composed of a small number, usually between three and ten, of identical component monomers. Oligomers may be formed by the polymerization of a number of monomers or the depolymerization of a large protein polymer.
Identifier: GO:0051260
Synonyms: protein homooligomer assembly; protein homooligomer biosynthesis; protein homooligomer biosynthetic process; protein homooligomer formation
Parent terms: is a protein complex oligomerization
Child terms with annotated genes: protein homotetramerization (1)
